Organism: Mus musculus
Source: Enrichr library TargetScan microRNA 2017
Set type: predicted targets of a microRNA
Resource: http://www.targetscan.org/

Genes (978):
Syt6, Ehhadh, Slc31a1, Gtpbp10, Zfp618, Prrg4, Adcy7, Cplx2, Shc4, Fam199x, Mmd, Cd59a, Ankrd29, Trim7, Myh15, Hs6st3, Timm22, Erp29, CXORF21, Fgr, Vit, Ccnyl1, Hey2, Cfl2, Plat,
Gse1, Rest, Nras, Tmprss13, Mettl14, C15ORF62, Slc35b4, Ski, Zfp653, Prkca, Arl6ip6, Hycc1, Stk35, Scrn1, Rufy3, Cd86, Jade1, Pnma3, Zfp106, Slc25a18, Tenm1, Ociad1, Zbtb7a, Tspear, Tbl1x,
Celf2, Gria2, Add3, Ahr, Zdhhc15, Unc13a, Cd34, Zxda, Kif3a, Coa5, Lgalsl, Slc26a2, Slamf9, Ypel1, Rxfp3, Batf2, Pdlim2, Invs, Jakmip3, Slc22a13, Rapgef6, Rnft2, Ncs1, Orc4, Poldip3,
Slco2b1, Chsy1, Fam135b, Qtman, Ctsd, Klf11, Snx20, Rassf8, Plpp6, Ticam2, Sntb1, Timm8a1, Bach2, Gfpt2, Tfdp2, B4galt1, Ufsp2, Qtrt2, Gimap6, Dmxl1, Creb5, Slc7a2, Cd8a, Dicer1, Ebf3,
Asb13, Klhl40, Ranbp17, Skp1, CCNI2, Zic4, Erlin1, Reps2, Naa15, Zbtb7c, Sh3tc2, Rps6ka3, Cux1, Ptpre, Kcnmb2, Cgn, Igfbp5, SNHG28, Smco4, Bcl6b, Slc6a2, Nrxn1, Ccnd2, Map1lc3b, Perp,
Zfp3, Nipa1, Prdm2, Dusp7, Rab22a, Dpysl3, Uhmk1, Adgrl4, Sorcs1, Ets1, Mapk14, Nr3c1, Zfp385b, Grem2, Mapkapk3, Eomes, Phlda1, Mrpl43, Aldh1b1, Mcm3, Ier3ip1, Clcn5, Mtcl3, Grb10, Anapc16,
Ubl4a, Sprr2d, Ptger2, Trim25, Cdc14b, Zfp445, Fras1, Uaca, Camkk1, Mindy2, Tnfrsf1b, Rims3, Ndc80, Sdhaf1, C5ORF15, Zfp667, Adgrg6, Pdyn, Ikzf4, Nr2f2, Tgfb3, Tbc1d5, Pcdh10, Rad21, Cpm,
Ppm1h, Mcu, Gdf2, Amd1, Hsf5, Ube2d4, Eed, Haus6, Plekha6, Ttc39b, Vegfa, Ptchd4, Nip7, Yod1, Lynx1, Mfap3l, Mlana, Pck1, Ldhd, Zfp704, Aak1, Aqp1, Slitrk4, Sun2, Sh3rf1,
Borcs6, Snx27, Col8a2, Pgap3, Chchd3, Errfi1, Cyb5rl, Npm2, Actn2, Xylt1, Ostc, Osbpl8, Ulk1, Atad2, Tnfsfm13, Fndc3a, Wscd1, Sfmbt2, Sla, Zc3h14, Nxpe3, Ildr2, St8sia3, Diras2, Raver1,
Prkce, Ndc1, Kcnj14, Zfp740, Ctcf, Fzd4, Ralgds, Tecpr2, Ppp6r3, Galnt1, Dgat2l6, Ncoa2, Rnmt, Tgfb1i1, Baalc, Smad4, Alg10, Ola1, Ptprm, Klk15, Plekhm3, Pdk2, Pigz, Srsf1, Saxo2,
Hpcal4, Plxnc1, Plxna2, Insyn2a, Lrriq3, Eepd1, Epha10, Lrrc51, Il2rb, Il17rd, Ednrb, Grik3, U2surp, Mcfd2, Stau2, Qki, Neurl1b, Ptges2, Derl1, Ints11, Rasl10a, Pakap, Atp9a, Tspan2, Endod1,
Trak2, Stradb, Mms22l, Cdh5, Dazap1, Entrep3, Plekhm1, Tdp1, Glra4, Gpd1, Iffo2, Foxi1, Usp27x, Glyctk, Vgll3, Srp54a, Far1, Slc38a2, Ankrd12, Ifnlr1, Mdga1, Slc19a1, Trip11, Pdk3, Fut9,
Pitx2, Il20rb, Arcn1, Prpf39, Rapgef3, Epop, Traip, Ccdc191, Rilpl1, Cd244a, Ccr6, Rab18, Slc16a6, Exoc5, Ptprb, Cd96, Cnot4, Cbll1, Map3k7cl, C1ORF21, Cdh18, Npy1r, Gen1, Mef2c, Arl3,
C20ORF173, Nme9, Adamts17, C5ORF24, Sgpp1, Grm5, Rap1gap2, Nptxr, Acp3, Eif5a2, Kctd12, Sdr39u1, Spry4, Tfb2m, Tnfsf13, Msrb3, Trim2, KIAA0355, Mctp2, Unc45b, Camkmt, Dclk1, Tprg1, Imp4, Cacna1e,
Tanc2, Psmc2, Vwa1, Mier3, Slc18a2, Usp30, Pfn2, Mpeg1, Tlk2, Slc50a1, Slc2a2, Mbd2, Ddhd2, Igsf3, Rflnb, Klf12, Usf3, Map3k21, Bcl9l, Ptpro, Cers6, Hlcs, Grik2, Anxa4, C16ORF70, Espnl,
Zc3h12b, Igf2bp1, Runx3, Slc45a2, Ptger3, Nicn1, Klk10, Tns4, Rnf14, Lpp, Zhx3, Serp1, Luzp1, Rabep1, Pcgf3, Osmr, Ablim3, Bltp3a, Lhx1, Ark2c, Edem1, Nsd2, Mbnl3, Atxn1l, Med11,
Cwc25, Sik2, C11ORF57, Syk, Ctif, Rab6a, Prdm16, Mgat4a, Lepr, Atxn7l1, Utp15, Wdtc1, Cds2, Nav1, Setbp1, Yipf6, Zfp664, Sertm1, Serpine1, Megf10, Itk, Otud5, Pim1, Spg11, Cd99l2,
HMHB1, Arhgap11a, Ap4s1, ZNF546, Stk38l, Gas7, Dock3, Rnf169, Myo1d, Gnptg, Zfp655, Trak1, Kctd7, Pcdh18, Cenpa, Pcdhb5, Sema7a, Snrnp48, Aqp4, Smarce1, Desi2, Ciao2a, Uhrf2, Ankrd46, Yes1,
Ska1, Papolb, Mylk4, Htt, Man1a, Brwd3, Ifngr2, Fhip1a, Lrrc17, Psip1, Trim66, Phf20l1, Unc13d, Nos1ap, Rps6kb2, Prkcb, C5ORF22, Mbp, Pfkfb2, Acsl6, Ca10, Smpdl3a, Trmt9b, Srgap3, Gnb4,
Stk38, Lmx1a, Psors1c2, Taok3, Gsk3b, Ciao3, Edn3, Acvr1c, Fam107a, Lig4, C1ORF87, Trim68, Foxl2, Dnmt3a, Sox6, Fmnl3, Bbs4, Shmt2, Adgrg2, Tek, Snx18, Sap30l, Pxdc1, Srrm4, Tcf12,
Pip4p2, Luc7l3, Add2, Col26a1, Sema6d, Tmem268, SERPINA1, Leprot, Vstm4, Inpp4b, Dtna, Csnk1g1, Msi2, Nktr, Bahd1, Syt11, Acvr2b, C1galt1, F13a1, Uggt1, Wdr43, Ttll7, Mcoln2, C2ORF69, Sgcd,
Kcnj2, Agps, Pklr, Prrc1, Kcnd2, Psd2, Rock1, Notch2, Pdia4, Coro6, Ikbke, Aldh5a1, Fmo2, Plpp3, Nrn1, Rasgef1b, Kcnd1, Dnajb2, Scml4, Mgll, CLLU1, Kcnn3, Xylb, Plscr4, H13,
Clec3a, Ankhd1, Slc22a23, Thumpd1, Sv2b, Tpm3, Alkbh7, Cacng2, E2f6, Ubn2, Gspt1, Mfap1a, Dpy19l3, Arhgap42, Ing1, Dnajb1, Tmem215, Fbxo28, Zic1, Lifr, Sufu, Chtf8, Prdm4, Slc12a6, Ube2n,
Bcl2, Pbrm1, Rbms1, Lrrtm3, Syt10, Fmn1, Dcp1a, Usp18, Asic1, Syn3, Churc1, Angpt2, Tpmt, Epb41l4b, Fra10ac1, Pfkfb1, Usp31, Ablim1, Got2, Ccng2, Rnf125, C9ORF47, TMED7-TICAM2, Zscan18, Adgrg5,
Mia3, Kcnma1, Htr7, Runx2, Anxa11, Pfkfb3, Elk4, Dtwd2, Mtpap, Lrrc58, Cnr1, Gopc, Map9, Slc7a11, Myo6, Arl15, Lemd3, Gria1, Khnyn, Vangl1, Ptpn3, Snx21, Kcnt1, Arhgef33, Arrdc4,
Hs1bp3, Nuak1, Slc39a8, Rap2c, Mpv17, Mindy1, Prkci, Lancl3, Ndufa9, Ninj1, Mcmbp, Nin, B3gat1, Hsph1, Syne2, Steap4, Slc35f1, Pls1, Txlng, Cdk15, Fgf5, Sppl3, Ush2a, Rab11a, Nav2,
Rbm25, Sbf2, Map1b, Spdl1, Prpf38b, Ahcyl2, Pard6b, Tbc1d30, St6gal1, Rnf24, Dusp18, Slc25a20, Slamf8, Raver2, Esrrg, Adamts13, Lonrf2, Enah, Chml, Ubl3, Tbc1d9, Gcat, Kcnk10, Faf2, Slc30a3,
Crebzf, Egfl8, Tbc1d4, Mettl16, Stx16, Macc1, Nsd1, Sema5a, Ube2ql1, Lcor, Abcg4, Nsd3, Papolg, Arpc5l, Brd4, ZNF470, Slc5a3, Ttc9, Tmtc1, Adcy1, Cdc14a, Arid2, Pid1, Sumo1, Strip2,
Scn7a, Nherf2, Hbegf, Spryd3, Aff4, Pax6, Prpf40a, Supt16, Lztfl1, Irf1, Fgf23, Slc16a12, Cldn19, Ing5, Angptl3, ZNF831, Fzd3, Popdc1, Ubr3, Baz2b, Ubfd1, Map3k1, Yap1, Smad2, Rcn1,
Evi2a, Bag1, Aqp11, Tk2, Fyn, Fgfr2, Mrgprx2, Kpna4, Zc3h18, Rsbn1, Abcb10, Ttc39c, Abhd17c, Parp11, Atf2, Bbs12, Ptprc, Mcts1, Jcad, Rfxap, Trdn, Mapk4, Slc25a24, Slc4a4, Syncrip,
Dlgap1, Tspan18, Kcnj3, Gabrd, Atg14, Ube3a, Fam120a, Suv39h2, Rbpms2, St18, Psmc3ip, Rassf5, Srrm3, Ube2f, Txnrd1, Fbxo42, Onecut2, Dcun1d5, Nub1, Dzip1, Sstr2, Grip1, Chst3, Id1, Cdip1,
Frmpd4, Lfng, Ttc13, Bmpr1b, Kif2b, Rbfox2, Mgme1, Arhgap24, Pih1d2, Slc5a8, Grin2a, Fhdc1, Golga4, Foxs1, Fads2, Fibin, Cops2, Mycbp, Ntrk2, Dpy19l4, Onecut1, Ammecr1l, E2f7, Slc1a2, Hspa12a,
Lhfpl3, Plekhh1, Cdc42bpa, Alg9, Cbx5, Txlnb, Phf21a, Eaf1, Ndrg1, Rora, Pcbp3, Commd5, Mre11a, Dek, Parp2, Kcnh8, Etv1, Tent4b, Ankrd34c, Itpr2, Vopp1, Dcun1d1, Tbx6, Sertad4, KIAA0408,
Rmdn2, Vapa, Eef2k, Mab21l1, Sec14l3, Amer3, Tbl1xr1, Patz1, Smad7, Slco3a1, Gatad2a, Cyyr1, Zik1, Bpgm, ZNF292, Pold3, Bbs7, Ubr2, Exoc7, Cd84, Rtkn2, Nptn, Garin1b, Zfp148, Ttbk1,
Sh3bp4, Ksr2, Gpcpd1, Dtx4, Bcl2l15, Ier2, Atg7, Cerk, Myo10, Ankrd33b, Bnc2, Ppm1e, Sdr16c5, Abhd14b, Gabra2, Asb1, Klhl5, Sf3b1, Il2ra, Upf2, Paxbp1, Gli3, Gins4, Rnf115, Tmem130,
SLFN12, Caln1, Tnks, Plcb3, Cldnd1, Xrra1, Clspn, Ahcyl1, Pigc, Triobp, Kbtbd12, Zdhhc23, Cnst, Lima1, Rab6b, Pdcd6ip, Mbnl1, Fbxo10, Cert1, Evi5, Slc2a8, Tox, Wdr26, Insig2, Fam220a,
Nr3c2, Pik3ap1, Stim2, Cdc27, Prrg2, Lrba, Dennd4a, Smc1a, Commd2, Dusp4, Dsel, Tirap, Lamp2, Abhd6, Scara5, Myocd, Syn2, Ppfia4, Unc5d, Rab31, Tmem50a, Tmem121b, Atp6v1a, Dcdc5, Tnfsf15,
Gipc2, Pard3b, C22ORF46, Nfasc, Gng4, Dnajc25, Lrrc59, Crkl, Npepps, Vps26a, Inppl1, Pex5, ZNF646, Sh3pxd2b, Sap130, Parva, Epha3, Tmem139, Stmn1, Pclo, Dner, Hdac4, Kif21b, Unc80, Cdr2l,
Omd, Kcnj16, Fnbp1l, Il17ra, Myom3, Nudt19, C15ORF52, Papola, CXORF36, Bpifa3, Dcaf5, Kng1, Gria3, Fam163a, Gjc2, ZNF275, Hpse2, Klhl3, Rhobtb2, Tpd52, Lsm5, Shisa7, Ldlrad4, Bmp3, Fbxo33,
Epha8, Cnot6l

Gene list: mmu-miR-1843-3p
